Organism: Homo sapiens
Source: Human Phenotype Ontology gene annotations

Genes with this phenotype in their diseases (2):
- GNAI3 (G protein subunit alpha i3): auriculocondylar syndrome 1 (OMIM:602483)
- PLCB4 (phospholipase C beta 4): auriculocondylar syndrome 2 (OMIM:614669)

Phenotype: Cleft at the superior portion of the pinna
Identifier: HP:0008537
Synonyms: Cleft at the superior portion of the ear
Parent terms: is a Cleft helix
